# Urticaria Pigmentosa

Organism: Homo sapiens
Source: Harmonizome dataset DisGeNET Gene-Disease Associations
Set type: disease
Association: gene-disease associations curated from genetic association studies
Measurement: genetic association by data aggregation from genome-wide association and other genetic association studies

OMIM mapping confirmed by DO. [LS]. (Human Disease Ontology, DOID_12309)

Genes (10):
IL2RA NTSR1 POMC KIT NCR1 NTS IL22 KITLG TFIP11 CTSG

Link: https://www.disgenet.org/browser/0/1/0/C0042111
